Organism: Gallus gallus
Source: Gene Ontology annotations
Aspect: biological process
Evidence codes: IBA biological aspect of ancestor; IDA direct assay; IEA electronic annotation; ISA sequence alignment; ISS sequence or structural similarity

Genes annotated directly (5):
- CTNNA2 (catenin alpha 2): involved in, IDA PMID:1638632
- KRT14 (keratin 14): involved in, IDA PMID:15157236
- TCF21 (transcription factor 21): involved in, ISS
- TGFB2 (transforming growth factor beta 2): acts upstream of, ISS
- TOLLIP (toll interacting protein): involved in, IEA; ISA PMID:12814703

Genes annotated directly: involved in, IBA (12):
A0A8V1A8U0, GATA6, KRT10, KRT13, KRT23, KRT24, KRT40, KRT9, LOC100857659, LOC121107692, LOC421195, LOC771995

Genes annotated directly: involved in, IEA (21):
PTER, TPP1, UPK3A, VIL1, CTSB, TAGLN2, CDHR2, PCNA, NOTCH2, ST14, CBR3, SLC9A2, ALDOC, TST, CNN3, NRBP1, GSTK1, ANXA7, HNRNPH3, LGALS3, CASP6

Further genes annotated to more specific terms (165):
A0A8V0XXN4, A0A8V0XY91, A0A8V0YYW8, A0A8V0Z084, A0A8V0ZEX7, A0A8V0ZYG9, A0A8V1AKK7, ACER1, ACTA2, ADAM9, AMOTL2, ANXA1, ANXA2, ARX, ASAH1, ATF4, ATVR1, BASP1, BCCIP, BCL2, BCR, BFSP1, BMP4, BMP5, BMP6,
BMPR2, CBFA2T2, CCDC160, CCNO, CD34, CDC42, CDH2, CDH5, CDK6, CDX2, CEP152, CEP63, CERS3, CHRD, CLRN2, COL18A1, CSTA, CTNNB1, CUL3, DAB2, DACT2, DEUP1, DLL1, DSG2, DSP,
E2F7, E2F8, EMID1, EPHA2, ERCC3, EZR, FBN1, FGF2, FGF8, FOXJ1, FSTL1, FZD7, GATA3, GDNF, GLI1, GREM1, GRHL2, GRXCR1, HDAC1, HPSE, IFT22, IFT27, IL6ST, JAG1, JAG2,
KCNQ1, KCTD10, KDF1, KDR, KRT17, KRT3, KRT5, KRT6A, KRT7, KRT75, KRT75L1, KRT75L2, KRT75L4, KRT80, LOC100859272, LOC107055419, LOC112529929, LOC431300, LOC768978, LUZP1, MARVELD2, MED1, MNX1, MSN, MYO1E,
MYO3B, MYO6, MYO9A, NEUROD1, NF2, NFIB, NFKBIZ, NOTCH1, NPHS2, NR2F2, NRG1, OPHN1, OVOL3, PAFAH1B1, PAX6, PCK1, PCK2, PDZD7, PECAM1, PLK4, POF1B, PPP1R16B, PROM1, PROX1, PTPRO,
RAB10, RAP1B, RAPGEF2, RAPGEF3, RARA, RBPJ, RDX, RFX6, RHBDF2, RILPL1, RILPL2, ROS1, SALL1, SCEL, SCRIB, SH3BP1, SIX3, SLC9A3R1, SMO, SOX11, SRC, STC1, TDRD7, TGM3, TJP1,
TJP2, TJP3, TMEM132E, TMEM79, TMOD1, UBIAD1, UGCG, USH2A, VEGFRKDRL, VSIG1, WHRN, WNT11, WNT7B, YAP1, ZDHHC7

GO term: epithelial cell differentiation
The process in which a relatively unspecialized cell acquires specialized features of an epithelial cell, any of the cells making up an epithelium.
Identifier: GO:0030855
Parent terms: is a cell differentiation; part of epithelium development
Child terms with annotated genes: epithelial cell development (60); columnar/cuboidal epithelial cell differentiation (21); epidermal cell differentiation (54); polarized epithelial cell differentiation (9); leading edge cell differentiation (1); epithelial cell differentiation involved in kidney development (16); enteroendocrine cell differentiation (14); endothelial cell differentiation (37); Sertoli cell differentiation (2); mesenchymal to epithelial transition (8); lung epithelial cell differentiation (3); lens fiber cell differentiation (11); hepatocyte differentiation (5); epithelial cell fate commitment (7)
